Organism: Homo sapiens
Source: Harmonizome dataset Phosphosite Textmining Biological Term Annotations
Set type: biological term
Association: protein-biological term associations by occurrence of biological term in abstracts of publications describing phosphosite on protein
Measurement: association by text-mining

Genes (155):
GAPDH, AKT1, G6PC1, STAT5A, VIM, ADAM17, SYK, KCNJ1, MAPK3, CAV1, MAPK14, GSK3A, MDM2, FGF2, IRS1, MTOR, PAM, STAT3, HTT, OSBP, XBP1, ARFIP2, CYP2E1, PDIA6, MAP3K5,
CRYAB, PPP2CA, PTPN2, DAPK1, KCND2, GORASP2, ANXA2, RB1, JUN, CELF1, CASR, APP, SNCAIP, PLA2G6, GJA1, ISCU, UBE2J1, STAT6, DBNL, VCP, GSK3B, H3C1, STX17, CHEK1, RHOA,
SPTLC1, MAPT, NCOA3, BCL2, SRC, EIF2S1, RET, REM1, PTPN1, CDK1, PTPN11, SEC63, GTF2I, PRKD1, DDIT3, SAMD4B, CYP1A1, RTN4, EEF2K, ATP2A1, CYP3A4, LY96, PITPNM1, PDPK1, TSC2,
MAPK1, NDRG1, CFL1, MAPRE3, CASQ2, KCNK9, GPR15, NOX5, FXYD1, MC1R, RGS19, H2AX, ITPR3, HSPB1, PSEN2, CANX, DUSP1, USO1, CASQ1, PRKAA1, GABRB3, PAK2, CREB1, KCNK3, FOS,
KCNA2, UGT1A7, GABRA4, AQP2, NOS3, IKBKB, KDELR1, ITPR1, SCN5A, REM2, ACACA, RPS6, MFF, KLC2, EIF4EBP1, APPL1, RPS6KB1, TNFRSF1A, CKAP4, AIMP1, PSEN1, TP53, EIF2AK3, PKD2, PCSK9,
STIM1, MAPK8, REEP4, FOXO3, MET, ORAI1, HK2, CERT1, EIF2B5, SNCA, PLA2G4A, PNPLA8, PRKCD, DLG1, IFNAR1, ACE, UGT1A10, RRAD, BAD, CGA, PACS2, ERN1, PRKCB, CLTC, GEM,
ADAM22, KRT18, FOXO1, STAT1, GOLGA2

Set: endoplasmic
